Organism: Homo sapiens
Source: Harmonizome dataset ENCODE Histone Modification Site Profiles
Set type: histone modification site profile
Association: gene-histone modification site profile associations by modification of histone near gene in cell line
Measurement: histone DNA-binding by ChIP-seq

Genes (2163):
A4GALT, AAA1, AAAS, AACS, AADAC, AADAT, AAGAB, AAK1, AAMDC, AAMP, AANAT, AAR2, AARD, AARS1, AARS2, AARSD1, AASDH, AASDHPPT, AASS, AATF, ABAT, ABCA1, ABCA11P, ABCA12, ABCA17P,
ABCA2, ABCA3, ABCA5, ABCA7, ABCB10, ABCB4, ABCB6, ABCB7, ABCB8, ABCB9, ABCC1, ABCC10, ABCC13, ABCC3, ABCC4, ABCC5, ABCC6P1, ABCC8, ABCD1, ABCD2, ABCD3, ABCD4, ABCE1, ABCF2, ABCF3,
ABCG2, ABCG4, ABHD1, ABHD10, ABHD11, ABHD12, ABHD13, ABHD14A, ABHD14A-ACY1, ABHD14B, ABHD15, ABHD17A, ABHD17B, ABHD17C, ABHD18, ABHD2, ABHD3, ABHD4, ABHD5, ABHD6, ABHD8, ABI1, ABI2, ABI3BP, ABL1,
ABL2, ABLIM2, ABLIM3, ABRACL, ABT1, ABTB1, ABTB2, ABTB3, ACAA1, ACAA2, ACACA, ACAD10, ACAD11, ACAD8, ACAD9, ACADL, ACADM, ACADS, ACADSB, ACADVL, ACAP2, ACAP3, ACAT1, ACAT2, ACBD3,
ACBD4, ACBD5, ACBD6, ACBD7, ACCS, ACD, ACE, ACER2, ACER3, ACHE, ACIN1, ACKR3, ACLY, ACO1, ACO2, ACOT13, ACOT2, ACOT4, ACOT7, ACOT8, ACOT9, ACOX1, ACOX3, ACOXL, ACP1,
ACP2, ACP3, ACP6, ACRBP, ACSF2, ACSF3, ACSL1, ACSL3, ACSL4, ACSL6, ACSM3, ACSS1, ACSS2, ACSS3, ACTA2, ACTB, ACTG1, ACTL10, ACTL6A, ACTMAP, ACTN1, ACTN3, ACTN4, ACTR10, ACTR1A,
ACTR1B, ACTR2, ACTR3, ACTR3B, ACTR3C, ACTR5, ACTR6, ACTR8, ACTRT3, ACVR1, ACVR1B, ACVR1C, ACVR2A, ACVR2B, ACY1, ACY3, ACYP1, ACYP2, ADA, ADAM10, ADAM11, ADAM12, ADAM15, ADAM17, ADAM19,
ADAM22, ADAM23, ADAM32, ADAM8, ADAM9, ADAMTS1, ADAMTS10, ADAMTS12, ADAMTS14, ADAMTS15, ADAMTS17, ADAMTS19, ADAMTS3, ADAMTS4, ADAMTS6, ADAMTS7, ADAMTS9, ADAMTS9-AS2, ADAMTSL3, ADAMTSL4, ADAMTSL5, ADAP1, ADAP2, ADAR, ADARB1,
ADARB2, ADARB2-AS1, ADAT1, ADAT2, ADAT3, ADCK1, ADCK2, ADCK5, ADCY1, ADCY2, ADCY3, ADCY4, ADCY5, ADCY6, ADCY9, ADD1, ADD2, ADGB, ADGRA1, ADGRA2, ADGRA3, ADGRB2, ADGRB3, ADGRD1, ADGRE2,
ADGRE5, ADGRF3, ADGRF4, ADGRG1, ADGRG2, ADGRG6, ADGRL1, ADGRL2, ADGRV1, ADH5, ADHFE1, ADI1, ADIPOR1, ADIPOR2, ADIRF, ADISSP, ADK, ADM, ADM2, ADM5, ADNP, ADNP2, ADO, ADORA1, ADORA2B,
ADPGK, ADPRH, ADPRM, ADPRS, ADRA1A, ADRA1B, ADRA2A, ADRA2B, ADRA2C, ADRB1, ADRB2, ADRM1, ADSL, ADSS1, ADSS2, AEBP2, AEN, AFAP1, AFAP1L1, AFF1, AFF2, AFF4, AFG3L1P, AFG3L2, AFMID,
AFTPH, AGA, AGAP1, AGAP11, AGAP2, AGAP3, AGBL2, AGBL3, AGBL4, AGBL5, AGFG1, AGFG2, AGGF1, AGK, AGL, AGMAT, AGO1, AGO2, AGO3, AGO4, AGPAT1, AGPAT2, AGPAT3, AGPAT4, AGPAT5,
AGR2, AGR3, AGRN, AGTPBP1, AGTR1, AGTRAP, AHCTF1, AHCY, AHCYL1, AHCYL2, AHDC1, AHI1, AHNAK, AHNAK2, AHR, AHSA1, AHSA2P, AHSG, AIDA, AIF1L, AIFM1, AIFM2, AIG1, AIMP1, AIMP2,
AIP, AIRIM, AJAP1, AJM1, AJUBA, AK1, AK2, AK3, AK4, AK5, AK7, AK8, AK9, AKAP1, AKAP10, AKAP11, AKAP13, AKAP5, AKAP7, AKAP8, AKAP8L, AKAP9, AKIP1, AKIRIN1, AKIRIN2,
AKR1A1, AKR1B15, AKR1C1, AKR1E2, AKR7A2, AKT1, AKT1S1, AKT2, AKTIP, ALAD, ALAS1, ALCAM, ALDH16A1, ALDH18A1, ALDH1A2, ALDH1A3, ALDH1B1, ALDH1L2, ALDH3A1, ALDH3A2, ALDH3B2, ALDH4A1, ALDH5A1, ALDH6A1, ALDH7A1,
ALDH9A1, ALDOA, ALDOC, ALG1, ALG10, ALG10B, ALG11, ALG12, ALG13, ALG14, ALG1L1P, ALG2, ALG3, ALG5, ALG6, ALG8, ALG9, ALKBH1, ALKBH2, ALKBH3, ALKBH4, ALKBH5, ALKBH6, ALKBH7, ALKBH8,
ALMS1, ALOX12P2, ALOX15, ALOX15P1, ALOX5, ALOXE3, ALPK1, ALPK3, ALS2, ALS2CL, ALX4, ALYREF, AMACR, AMD1, AMDHD1, AMDHD2, AMER1, AMER2, AMER3, AMFR, AMIGO1, AMIGO2, AMIGO3, AMMECR1L, AMN1,
AMOT, AMOTL1, AMOTL2, AMPD2, AMPD3, AMPH, AMZ1, AMZ2, AMZ2P1, ANAPC1, ANAPC10, ANAPC11, ANAPC13, ANAPC15, ANAPC16, ANAPC2, ANAPC4, ANAPC5, ANAPC7, ANG, ANGEL1, ANGEL2, ANGPT1, ANGPTL4, ANGPTL5,
ANK2, ANK3, ANKAR, ANKDD1A, ANKEF1, ANKFN1, ANKFY1, ANKH, ANKHD1, ANKHD1-EIF4EBP3, ANKIB1, ANKLE2, ANKMY1, ANKMY2, ANKRA2, ANKRD10, ANKRD11, ANKRD12, ANKRD13A, ANKRD13B, ANKRD13C, ANKRD13D, ANKRD16, ANKRD17, ANKRD18A,
ANKRD18B, ANKRD18DP, ANKRD19P, ANKRD2, ANKRD20A5P, ANKRD20A8P, ANKRD22, ANKRD24, ANKRD26, ANKRD27, ANKRD28, ANKRD29, ANKRD30BL, ANKRD31, ANKRD33B, ANKRD34A, ANKRD34B, ANKRD34C, ANKRD35, ANKRD36, ANKRD36B, ANKRD36BP2, ANKRD37, ANKRD39, ANKRD40,
ANKRD42, ANKRD44, ANKRD46, ANKRD49, ANKRD50, ANKRD52, ANKRD53, ANKRD54, ANKRD6, ANKRD63, ANKRD9, ANKS1A, ANKS1B, ANKS3, ANKS6, ANKZF1, ANLN, ANO1, ANO10, ANO2, ANO4, ANO5, ANO6, ANO7, ANO8,
ANO9, ANOS1, ANP32A, ANP32B, ANP32D, ANP32E, ANTXR1, ANTXR2, ANXA1, ANXA11, ANXA2, ANXA2P2, ANXA2R, ANXA3, ANXA4, ANXA5, ANXA6, ANXA7, ANXA9, AOPEP, AOX1, AP1AR, AP1B1, AP1G1, AP1G2,
AP1M1, AP1M2, AP1S1, AP1S2, AP1S3, AP2A1, AP2A2, AP2B1, AP2M1, AP2S1, AP3B1, AP3B2, AP3D1, AP3M1, AP3M2, AP3S1, AP3S2, AP4B1, AP4E1, AP4M1, AP4S1, AP5M1, AP5S1, AP5Z1, APAF1,
APBA1, APBA3, APBB1, APBB1IP, APBB2, APBB3, APC, APCDD1, APEH, APEX1, APEX2, APH1A, APH1B, API5, APIP, APLF, APLN, APLP1, APLP2, APMAP, APOA2, APOBEC3B, APOC1, APOC1P1, APOD,
APOE, APOL2, APOL4, APOLD1, APOM, APOO, APOOL, APP, APPBP2, APPL1, APPL2, APRT, APTX, AQP11, AQP3, AQP4-AS1, AQP6, AQR, AR, ARAF, ARAP1, ARAP2, ARAP3, ARC, ARCN1,
AREG, AREL1, ARF1, ARF3, ARF4, ARF5, ARF6, ARFGAP1, ARFGAP2, ARFGAP3, ARFGEF1, ARFGEF2, ARFGEF3, ARFIP1, ARFIP2, ARFRP1, ARG2, ARGLU1, ARHGAP1, ARHGAP10, ARHGAP11A, ARHGAP11B, ARHGAP12, ARHGAP17, ARHGAP18,
ARHGAP19, ARHGAP19-SLIT1, ARHGAP21, ARHGAP22, ARHGAP23, ARHGAP24, ARHGAP26, ARHGAP27, ARHGAP29, ARHGAP31, ARHGAP33, ARHGAP4, ARHGAP42, ARHGAP44, ARHGAP5, ARHGAP5-AS1, ARHGAP8, ARHGDIA, ARHGDIG, ARHGEF1, ARHGEF10, ARHGEF10L, ARHGEF11, ARHGEF12, ARHGEF16,
ARHGEF17, ARHGEF18, ARHGEF19, ARHGEF2, ARHGEF25, ARHGEF26, ARHGEF26-AS1, ARHGEF28, ARHGEF3, ARHGEF37, ARHGEF38, ARHGEF39, ARHGEF40, ARHGEF5, ARID1A, ARID1B, ARID2, ARID3A, ARID3B, ARID3C, ARID4A, ARID4B, ARID5A, ARID5B, ARIH1,
ARIH2, ARIH2OS, ARK2N, ARL1, ARL11, ARL13B, ARL14EP, ARL15, ARL16, ARL2, ARL2-SNX15, ARL2BP, ARL3, ARL4A, ARL4C, ARL4D, ARL5A, ARL5B, ARL5C, ARL6, ARL6IP1, ARL6IP4, ARL6IP5, ARL6IP6, ARL8A,
ARL8B, ARL9, ARMC1, ARMC10, ARMC12, ARMC2, ARMC3, ARMC5, ARMC6, ARMC7, ARMC8, ARMC9, ARMCX1, ARMCX2, ARMCX3, ARMCX5, ARMCX5-GPRASP2, ARMCX6, ARMH1, ARMH3, ARMH4, ARNT, ARNT2, ARPC1A, ARPC1B,
ARPC2, ARPC3, ARPC4, ARPC4-TTLL3, ARPC5, ARPC5L, ARPIN, ARPIN-AP3S2, ARPP19, ARRB1, ARRB2, ARRDC1, ARRDC1-AS1, ARRDC2, ARRDC3, ARRDC4, ARSA, ARSB, ARSD, ARSG, ARSJ, ARSK, ART5, ARTN, ARV1,
ARVCF, AS3MT, ASAH1, ASAH2B, ASAP1, ASAP2, ASAP3, ASB1, ASB13, ASB16, ASB16-AS1, ASB3, ASB6, ASB7, ASB8, ASB9, ASCC1, ASCC2, ASCC3, ASCL1, ASCL2, ASCL4, ASF1A, ASF1B, ASGR1,
ASH1L, ASH2L, ASIC1, ASL, ASNS, ASNSD1, ASPH, ASPHD1, ASPHD2, ASPM, ASPSCR1, ASRGL1, ASS1, ASTE1, ASTL, ASTN1, ASTN2, ASXL1, ASXL2, ASXL3, ASZ1, ATAD1, ATAD2, ATAD2B, ATAD3A,
ATAD3B, ATAD5, ATE1, ATF1, ATF2, ATF3, ATF4, ATF5, ATF6, ATF6B, ATF7, ATF7IP, ATF7IP2, ATG10, ATG101, ATG12, ATG13, ATG14, ATG16L1, ATG16L2, ATG2A, ATG2B, ATG3, ATG4A, ATG4B,
ATG4C, ATG4D, ATG5, ATG7, ATG9A, ATIC, ATL1, ATL2, ATL3, ATM, ATMIN, ATN1, ATOH1, ATOH7, ATOH8, ATOX1, ATP10D, ATP11A, ATP11B, ATP12A, ATP13A1, ATP13A2, ATP13A4, ATP1A1, ATP1A1-AS1,
ATP1A3, ATP1B1, ATP1B2, ATP1B3, ATP2A1, ATP2A2, ATP2A3, ATP2B4, ATP2C1, ATP2C2, ATP5F1A, ATP5F1B, ATP5F1C, ATP5F1D, ATP5F1E, ATP5IF1, ATP5MC1, ATP5MC2, ATP5MC3, ATP5ME, ATP5MF, ATP5MF-PTCD1, ATP5MG, ATP5MJ, ATP5PB,
ATP5PD, ATP5PF, ATP5PO, ATP6AP1, ATP6AP2, ATP6V0A1, ATP6V0A2, ATP6V0A4, ATP6V0B, ATP6V0C, ATP6V0CP3, ATP6V0D1, ATP6V0E1, ATP6V0E2, ATP6V1A, ATP6V1B1, ATP6V1B2, ATP6V1C1, ATP6V1C2, ATP6V1D, ATP6V1E1, ATP6V1F, ATP6V1G1, ATP6V1G2, ATP6V1H,
ATP7A, ATP7B, ATP8A1, ATP8A2, ATP8B1, ATP8B2, ATP8B3, ATP9A, ATP9B, ATPAF1, ATPAF2, ATR, ATRAID, ATRIP, ATRN, ATRNL1, ATRX, ATXN1, ATXN10, ATXN1L, ATXN2, ATXN2L, ATXN3, ATXN7, ATXN7L1,
ATXN7L2, ATXN7L3, ATXN7L3B, AUH, AUNIP, AUP1, AURKA, AURKAIP1, AURKB, AUTS2, AVEN, AVL9, AVPI1, AVPR1A, AVPR1B, AXDND1, AXIN1, AXIN2, AZGP1P1, AZI2, AZIN1, AZIN2, B2M, B3GALNT1, B3GALNT2,
B3GALT2, B3GALT4, B3GALT5-AS1, B3GALT6, B3GAT2, B3GAT3, B3GLCT, B3GNT1, B3GNT2, B3GNT3, B3GNT4, B3GNT5, B3GNT6, B3GNT8, B3GNT9, B4GALNT1, B4GALNT2, B4GALNT3, B4GALNT4, B4GALT1, B4GALT2, B4GALT3, B4GALT4, B4GALT5, B4GALT6,
B4GALT7, B9D1, B9D2, BAALC, BAALC-AS2, BAAT, BABAM1, BABAM2, BACC1, BACE1, BACE2, BACH2, BAD, BAG1, BAG2, BAG3, BAG4, BAG5, BAGE, BAGE2, BAGE3, BAGE4, BAGE5, BAHD1, BAIAP2,
BAIAP2L1, BAIAP3, BAK1, BAMBI, BANF1, BANP, BAP1, BARD1, BARHL1, BARX2, BASP1, BATF, BATF2, BATF3, BAX, BAZ1A, BAZ1B, BAZ2A, BAZ2B, BBC3, BBIP1, BBLN, BBOF1, BBS1, BBS10,
BBS12, BBS2, BBS4, BBS5, BBS7, BBS9, BBX, BCAM, BCAP29, BCAP31, BCAR1, BCAR3, BCAS1, BCAS2, BCAS3, BCAS4, BCAT1, BCAT2, BCCIP, BCDIN3D, BCKDHA, BCKDHB, BCKDK, BCL10, BCL11A,
BCL11B, BCL2, BCL2L1, BCL2L10, BCL2L11, BCL2L12, BCL2L13, BCL2L14, BCL2L2, BCL2L2-PABPN1, BCL3, BCL6, BCL6B, BCL7A, BCL7B, BCL7C, BCL9L, BCLAF1, BCO2, BCOR, BCR, BCRP2, BCS1L, BDH2, BDKRB2,
BDNF-AS, BDP1, BEAN1, BECN1, BEGAIN, BEND3, BEND4, BEND5, BEND6, BEST3, BET1, BET1L, BEX1, BEX2, BEX4, BEX5, BFAR, BFSP1, BGN, BHLHA15, BHLHA9, BHLHE22, BHLHE40, BHLHE41, BICD1,
BICD2, BICDL1, BICDL2, BICDL3P, BID, BIK, BIN1, BIN3, BIRC2, BIRC3, BIRC5, BIRC6, BIRC7, BIVM, BKGD, BLCAP, BLM, BLMH, BLNK, BLOC1S1, BLOC1S1-RDH5, BLOC1S2, BLOC1S3, BLOC1S4, BLOC1S5,
BLOC1S5-TXNDC5, BLOC1S6, BLVRA, BLVRB, BLZF1, BMAL1, BMAL2, BMERB1, BMF, BMI1, BMP1, BMP2, BMP2K, BMP4, BMP5, BMP6, BMP7, BMP8A, BMP8B, BMPER, BMPR1A, BMPR1B, BMPR2, BMS1, BMS1P4,
BNC1, BNC2, BNIP1, BNIP2, BNIP3, BNIP3L, BNIP5, BNIPL, BOC, BOD1, BOD1L1, BOK, BOK-AS1, BOLA1, BOLA3, BOLA3-DT, BOLL, BOP1, BORA, BORCS6, BORCS7, BORCS7-ASMT, BPGM, BPHL, BPNT1,
BPTF, BRAF, BRAP, BRAT1, BRCA1, BRCA2, BRCC3, BRD1, BRD3, BRD7, BRD8, BRD9, BRF1, BRF2, BRI3, BRI3BP, BRINP1, BRINP2, BRINP3, BRIP1, BRIX1, BRK1, BRME1, BRMS1, BRMS1L,
BROX, BRPF1, BRPF3, BRSK1, BRSK2, BRWD1, BRWD1-AS1, BRWD3, BSCL2, BSDC1, BSG, BSN, BSN-DT, BSPRY, BST2, BTAF1, BTBD1, BTBD10, BTBD2, BTBD3, BTBD6, BTBD7, BTBD8, BTBD9, BTC,
BTD, BTF3, BTF3L4, BTG1, BTG2, BTG3, BTN2A1, BTN2A2, BTN2A3P, BTN3A1, BTN3A2, BTN3A3, BTRC, BUB1, BUB1B, BUB3, BUD13, BUD31, BYSL, BZW1, BZW2, C10orf67, C10orf88, C10orf95, C11orf24,
C11ORF48, C11orf52, C11orf58, C11orf65, C11orf68, C11orf71, C11orf91, C11orf96, C12orf42, C12orf43, C12orf57, C12orf60, C12orf75, C14orf119, C14orf132, C14orf93, C15orf40, C15orf61, C16orf46, C16orf82, C16orf86, C16orf95, C17orf100, C17orf107, C17orf58,
C17orf75, C18ORF21, C18orf32, C18orf54, C19orf12, C19orf25, C19orf33, C19orf44, C19orf47, C19orf48P, C19orf53, C19orf73, C19orf81, C1D, C1GALT1, C1GALT1C1, C1orf115, C1orf116, C1orf122, C1orf159, C1orf174, C1orf198, C1orf21, C1orf210, C1orf216,
C1orf220, C1orf35, C1orf50, C1orf52, C1orf53, C1orf56, C1orf74, C1QBP, C1QC, C1QL1, C1QL3, C1QL4, C1QTNF1, C1QTNF2, C1QTNF6, C1R, C1RL, C1RL-AS1, C20orf144, C20orf96, C21orf58, C21orf91, C22orf23, C22orf39, C22orf46P,
C2CD2, C2CD2L, C2CD3, C2CD4A, C2CD4C, C2CD4D, C2CD5, C2orf15, C2orf42, C2orf68, C2orf69, C2orf72, C2orf76, C3orf18, C3orf36, C3orf38, C3orf49, C3orf52, C3orf62, C3orf70, C3orf80, C4orf33, C4orf36, C4orf46, C5AR2,
C5orf15, C5orf22, C5orf24, C5orf34, C5orf52, C5orf63, C6orf118, C6orf120, C6orf132, C6orf141, C6orf52, C6orf62, C6orf89, C7orf25, C7orf57, C8G, C8orf33, C8orf34, C8orf44, C8orf44-SGK3, C8orf48, C8orf58, C8orf76, C8orf82, C9orf152,
C9orf163, C9orf40, C9orf43, C9orf50, C9orf72, C9orf78, C9orf85, CA11, CA12, CA13, CA14, CA2, CA4, CA5B, CA5BP1, CA7, CA8, CAAP1, CAB39, CAB39L, CABCOCO1, CABIN1, CABLES1, CABLES2, CABP1,
CABYR, CACFD1, CACHD1, CACNA1C, CACNA1D, CACNA1G, CACNA1H, CACNA2D1, CACNA2D2, CACNA2D3, CACNB1, CACNB2, CACNB3, CACNB4, CACNG2, CACNG4, CACNG6, CACTIN, CACTIN-AS1, CACUL1, CACYBP, CAD, CADM1, CADM2, CADM4,
CADPS, CADPS2, CAGE1, CAHM, CALB1, CALB2, CALCOCO1, CALCOCO2, CALCR, CALD1, CALHM2, CALHM3, CALM1, CALM2, CALM3, CALML5, CALR, CALR3, CALU, CAMK1, CAMK1D, CAMK2B, CAMK2D, CAMK2G, CAMK2N1,
CAMK2N2, CAMK4, CAMKK1, CAMKK2, CAMKMT, CAMKV, CAMLG, CAMSAP1, CAMSAP2, CAMSAP3, CAMTA1, CAMTA2, CAND1, CANT1, CANX, CAP1, CAP2, CAPN1, CAPN10, CAPN13, CAPN15, CAPN5, CAPN7, CAPN8, CAPN9,
CAPNS1, CAPRIN1, CAPRIN2, CAPS, CAPS2, CAPSL, CAPZA1, CAPZA2, CAPZB, CARD10, CARD19, CARD6, CARD8, CARD9, CARF, CARHSP1, CARINH, CARM1, CARNMT1, CARNS1, CARS1, CARS2, CASC15, CASC2, CASC3,
CASD1, CASK, CASKIN1, CASKIN2, CASP10, CASP2, CASP3, CASP4, CASP6, CASP7, CASP8, CASP8AP2, CASP9, CASR, CAST, CASZ1, CAT, CATSPER2, CATSPER2P1, CATSPERD, CATSPERE, CATSPERG, CAV1, CAV2, CBARP,
CBFA2T2, CBFB, CBL, CBLB, CBLC, CBLL1, CBLN1, CBLN2, CBLN3, CBLN4, CBR1, CBR3, CBR4, CBS, CBX1, CBX2, CBX3, CBX3P2, CBX4, CBX5, CBX6, CBX7, CBX8, CBY1, CBY3,
CC2D1A, CC2D1B, CC2D2A, CC2D2B, CCAR1, CCAR2, CCBE1, CCDC102A, CCDC102B, CCDC106, CCDC107, CCDC110, CCDC112, CCDC117, CCDC12, CCDC120, CCDC121, CCDC122, CCDC124, CCDC126, CCDC127, CCDC13, CCDC134, CCDC136, CCDC137,
CCDC138, CCDC14, CCDC142, CCDC144BP, CCDC144CP, CCDC146, CCDC148, CCDC149, CCDC15, CCDC150, CCDC157, CCDC159, CCDC160, CCDC163, CCDC166, CCDC167, CCDC169, CCDC169-SOHLH2, CCDC170, CCDC171, CCDC174, CCDC175, CCDC177, CCDC18, CCDC180,
CCDC184, CCDC185, CCDC186, CCDC22, CCDC24, CCDC25, CCDC28A, CCDC28B, CCDC3, CCDC32, CCDC34, CCDC38, CCDC39, CCDC40, CCDC42, CCDC43, CCDC47, CCDC50, CCDC51, CCDC57, CCDC59, CCDC6, CCDC61, CCDC62, CCDC63,
CCDC66, CCDC68, CCDC69, CCDC7, CCDC71, CCDC71L, CCDC73, CCDC74A, CCDC74B, CCDC77, CCDC78, CCDC80, CCDC82, CCDC83, CCDC85A, CCDC85B, CCDC85C, CCDC86, CCDC87, CCDC88A, CCDC88C, CCDC9, CCDC90B, CCDC92, CCDC93,
CCDC97, CCER1, CCKBR, CCL2, CCM2, CCNA1, CCNA2, CCNB1, CCNB1IP1, CCNB2, CCNC, CCND1, CCND3, CCNDBP1, CCNE1, CCNE2, CCNF, CCNG1, CCNG2, CCNH, CCNI, CCNI2, CCNJ, CCNJL, CCNK,
CCNL1, CCNL2, CCNO, CCNT1, CCNT2, CCNYL1, CCP110, CCPG1, CCRL2, CCS, CCSAP, CCSER1, CCSER2, CCT2, CCT3, CCT4, CCT5, CCT6A, CCT6A2P, CCT6A3P, CCT6B, CCT7, CCT8, CCZ1, CCZ1B,
CD109, CD14, CD151, CD160, CD164, CD164L2, CD1D, CD274, CD276, CD2AP, CD2BP2, CD302, CD320, CD38, CD44, CD46, CD47, CD55, CD58, CD59, CD6, CD63, CD80, CD81, CD82,
CD83, CD8A, CD9, CD99L2, CDA, CDADC1, CDAN1, CDC123, CDC14A, CDC14B, CDC16, CDC20, CDC20B, CDC23, CDC25A, CDC25B, CDC25C, CDC26, CDC27, CDC34, CDC37, CDC37L1, CDC40, CDC42, CDC42BPA,
CDC42BPB, CDC42BPG, CDC42EP1, CDC42EP2, CDC42EP3, CDC42EP4, CDC42EP5, CDC42SE1, CDC42SE2, CDC45, CDC5L, CDC6, CDC7, CDC73, CDCA2, CDCA3, CDCA4, CDCA5, CDCA7, CDCA7L, CDCA8, CDH1, CDH10, CDH11, CDH12,
CDH15, CDH18, CDH2, CDH24, CDH3, CDH4, CDH6, CDH7, CDH8, CDHR2, CDIN1, CDIP1, CDIPT, CDK1, CDK10, CDK11A, CDK11B, CDK12, CDK13, CDK16, CDK17, CDK18, CDK19, CDK2, CDK20,
CDK2AP1, CDK2AP2, CDK4, CDK5, CDK5R1, CDK5R2, CDK5RAP1, CDK5RAP2, CDK5RAP3, CDK6, CDK7, CDK8, CDK9, CDKAL1, CDKL1, CDKL2, CDKL3, CDKL4, CDKL5, CDKN1B, CDKN1C, CDKN2A, CDKN2AIP, CDKN2B, CDKN2B-AS1,
CDKN2C, CDKN2D, CDKN3, CDNF, CDON, CDPF1, CDR2, CDR2L, CDRT15P3, CDS1, CDS2, CDT1, CDV3, CDYL2, CEACAM5, CEACAM6, CEBPA, CEBPB, CEBPD, CEBPG, CEBPZ, CECR7, CELF1, CELF3, CELF4,
CELF5, CELF6, CELSR1, CELSR2, CELSR3, CEMIP, CEMP1, CENATAC, CENPA, CENPB, CENPBD1P, CENPC, CENPE, CENPF, CENPH, CENPI, CENPK, CENPL, CENPM, CENPN, CENPO, CENPP, CENPQ, CENPS, CENPS-CORT,
CENPT, CENPU, CENPV, CENPW, CEP104, CEP112, CEP120, CEP126, CEP128, CEP131, CEP135, CEP15, CEP152, CEP162, CEP164, CEP170, CEP170B, CEP19, CEP192, CEP250, CEP290, CEP295, CEP350, CEP41, CEP44,
CEP55, CEP57, CEP57L1, CEP63, CEP68, CEP70, CEP72, CEP76, CEP78, CEP83, CEP85, CEP85L, CEP89, CEP95, CEP97, CEPT1, CERCAM, CERK, CERKL, CERS1, CFAP119, CFAP184, CFAP206, CFAP20DC, CFAP210,
CFAP263, CFAP276, CFAP298, CFAP299, CFAP300, CFAP410, CFAP418, CFAP68, CFAP73, CFAP77, CFAP90, CFAP95, CFAP97D1, CHCT1, CHLSN, CIMIP2C, CIMIP5, CIMIP6, CLBA1, CLMB, COA8, COQ8A, COQ8B, COXFA4L3, CPAP,
CPLANE1, CRMA, CRYBG1, CRYBG2, CSTPP1, CYBC1, CYREN, CZIB, DCPH1, DEMA1, DEPP1, DGLUCY, DIPK2A, DMAC2, DMAC2L, DNAAF19, DNAAF8, DNAAF9, DNAI7, DOCK8-AS1, DORIP1, DRC12, DRC2, EMSY, EPCIP-AS1,
EPOP, ERG28, FAAP100, FAAP24, FAM174C, FAM241A, FAM241B, FERRY3, FIRRM, FMC1, FSAF1, GATD3, GET3, GOLM2, GON7, GPAT3, GPAT4, GPRASP3, GRK2, GRK3, HAPSTR1, HDHD5-AS1, HDIP1, HIKESHI, HPF1,
HROB, IFTAP, ILRUN, INAVA, INSYN1, INTS13, INTS15, IRX2-DT, JHY, KCNJ5-AS1, KICS2, KNL1, KYAT1, KYAT3, LIAT1, LINC01621, LINC02872, LINC02875, LINC02897, LINC02908, LINC02913, LINC03040, LINC03042, LMTK1, LTAP1,
LY6S-AS1, MACIR, MAIP1, MAPDA, MCUB, MEIOC, METTL26, MICOS13, MIR1915HG, MIR646HG, MISO1, MIX23, MOSMO, MRNIP, MTNAP1, MTRES1, MTRFR, MYG1, NAXD, NAXE, NCBP3, NDUFAF8, NICOL1, NKAPD1, NOCT,
NOPCHAP1, ODAD1, ODAD2, ODAD3, ODAPH, ODR4, PAK6-AS1, PALM2AKAP2, PAXX, PCOTH, PEX39, PGCKA1, PGGHG, PHAF1, PIERCE1, POLR1G, POPDC1, POPDC1-AS1, PRMT2IP, PRXL2C, PVALEF, QNG1, QTGAL, RAB5IF, RBIS,
REX1BD, RIMOC1, RIOX1, RLIG1, RMC1, RMP64, RNF32-DT, RPP38-DT, RTL10, RTRAF, RUSF1, S1PR3, SAMTOR, SELENOH, SGF29, SHFL, SHLD1, SLF1, SLIRP-OT1, SMIM29, SNHG28, SNHG32, SPACA9, SPINDOC, SPMAP1,
SPMIP5, SPOUT1, SPRING1, STMP1, STUM, SVBP, TEDC1, TEDC2, TIMM29, TLE5, TMEM121B, TMEM132E-DT, TMEM250, TMEM266, TMEM267, TMEM268, TOP6BL, TRAPPC14, TRIR, TRMO, TSLIG2, TWNK, UQCC6, VMA22, VPS35L,
VPS50, WASHC3, WDCP, XTBD1, YJU2, YJU2B, YWHAH-AS1, ZFTA, ZNF22-AS1, ZNG1A, ZNG1B, ZNG1C, ZNG1E

Set: H3K4me3_MCF-7_hg19_2
